# positive regulation of transcription by RNA polymerase II (GO:0045944) (part 1 of 2)

Organism: Homo sapiens
Source: miEAA, GO Annotations indirect mature

microRNAs (2491):
hsa-miR-324-5p hsa-miR-450b-5p hsa-miR-7152-3p hsa-miR-371a-5p hsa-miR-6752-3p hsa-miR-8086 hsa-miR-6509-5p hsa-miR-568 hsa-miR-526b-3p hsa-miR-4790-5p hsa-miR-3611 hsa-miR-181b-3p hsa-miR-92b-5p hsa-miR-129-1-3p hsa-let-7g-3p hsa-miR-6855-3p hsa-miR-5586-5p hsa-miR-4530 hsa-miR-1183 hsa-miR-4290 hsa-miR-4464 hsa-miR-4436a hsa-miR-582-5p hsa-miR-4783-3p hsa-miR-4484
hsa-miR-4263 hsa-miR-4264 hsa-miR-6129 hsa-miR-3940-3p hsa-miR-6842-3p hsa-miR-1343-5p hsa-miR-1197 hsa-miR-6845-3p hsa-miR-224-5p hsa-miR-4745-3p hsa-miR-4672 hsa-miR-4803 hsa-miR-548al hsa-miR-4524b-3p hsa-miR-4781-5p hsa-miR-3677-3p hsa-miR-340-5p hsa-miR-4732-3p hsa-miR-140-5p hsa-miR-6758-5p hsa-miR-23b-5p hsa-miR-202-5p hsa-miR-8070 hsa-miR-664b-3p hsa-miR-4795-3p
hsa-miR-7156-3p hsa-miR-4280 hsa-miR-5580-3p hsa-miR-125b-2-3p hsa-miR-1289 hsa-miR-519e-5p hsa-miR-3134 hsa-miR-1251-3p hsa-miR-1253 hsa-miR-4257 hsa-miR-5688 hsa-miR-1343-3p hsa-miR-29a-3p hsa-miR-4291 hsa-miR-3681-3p hsa-miR-3934-5p hsa-miR-2277-5p hsa-miR-380-5p hsa-miR-1295b-3p hsa-miR-5195-3p hsa-miR-1298-3p hsa-miR-4709-3p hsa-miR-6742-5p hsa-miR-19a-5p hsa-miR-7158-5p
hsa-miR-938 hsa-miR-208b-5p hsa-miR-4274 hsa-miR-548ae-3p hsa-miR-676-3p hsa-miR-18b-3p hsa-miR-6738-5p hsa-miR-488-3p hsa-miR-2054 hsa-miR-6778-3p hsa-miR-7973 hsa-miR-205-3p hsa-miR-4254 hsa-miR-6864-3p hsa-miR-518d-3p hsa-miR-186-3p hsa-miR-519a-5p hsa-miR-3194-5p hsa-miR-656-3p hsa-miR-501-5p hsa-miR-3911 hsa-miR-376a-5p hsa-miR-4723-3p hsa-miR-33b-5p hsa-miR-152-3p
hsa-miR-657 hsa-miR-3679-3p hsa-miR-302c-3p hsa-miR-6515-3p hsa-miR-6891-3p hsa-miR-3178 hsa-miR-3618 hsa-miR-4714-3p hsa-miR-6893-3p hsa-miR-4319 hsa-miR-671-5p hsa-miR-1277-3p hsa-miR-128-3p hsa-miR-638 hsa-miR-4503 hsa-miR-6736-3p hsa-miR-3650 hsa-miR-374c-5p hsa-miR-7-5p hsa-miR-6773-5p hsa-miR-193b-5p hsa-miR-6806-3p hsa-miR-3127-3p hsa-miR-655-3p hsa-miR-876-5p
hsa-miR-5197-5p hsa-miR-6840-3p hsa-miR-130a-3p hsa-miR-4467 hsa-miR-3683 hsa-miR-769-5p hsa-miR-328-5p hsa-let-7f-1-3p hsa-miR-891b hsa-miR-3189-5p hsa-miR-629-3p hsa-miR-5697 hsa-miR-375-3p hsa-miR-4486 hsa-miR-4513 hsa-miR-1245b-3p hsa-miR-372-3p hsa-miR-548q hsa-miR-6848-3p hsa-miR-548l hsa-miR-4694-5p hsa-miR-4736 hsa-miR-8060 hsa-miR-374a-3p hsa-miR-6837-5p
hsa-miR-210-3p hsa-miR-6732-3p hsa-miR-650 hsa-miR-6741-3p hsa-miR-924 hsa-miR-25-3p hsa-miR-585-5p hsa-miR-1307-3p hsa-miR-4799-5p hsa-miR-6817-3p hsa-miR-2467-5p hsa-miR-3136-5p hsa-miR-6836-3p hsa-miR-6846-3p hsa-miR-4297 hsa-miR-296-3p hsa-miR-548c-3p hsa-miR-5196-3p hsa-miR-5699-5p hsa-miR-625-5p hsa-miR-6722-5p hsa-miR-548b-5p hsa-miR-6728-5p hsa-miR-1199-3p hsa-miR-4678
hsa-miR-5572 hsa-miR-455-3p hsa-miR-1293 hsa-miR-1238-5p hsa-miR-4301 hsa-miR-6715b-5p hsa-miR-4663 hsa-miR-4665-5p hsa-miR-6802-5p hsa-miR-222-5p hsa-miR-196b-3p hsa-miR-3664-3p hsa-miR-7847-3p hsa-miR-4497 hsa-let-7f-2-3p hsa-miR-4765 hsa-miR-675-5p hsa-miR-3692-5p hsa-miR-548h-5p hsa-miR-5094 hsa-miR-513c-3p hsa-miR-6795-5p hsa-miR-4789-5p hsa-miR-658 hsa-miR-6836-5p
hsa-miR-6787-3p hsa-miR-4435 hsa-miR-4787-3p hsa-miR-6814-5p hsa-miR-141-5p hsa-miR-5683 hsa-miR-6726-3p hsa-miR-3189-3p hsa-miR-196b-5p hsa-miR-767-5p hsa-miR-502-5p hsa-miR-578 hsa-miR-6834-3p hsa-miR-548t-5p hsa-miR-4272 hsa-miR-4746-5p hsa-miR-7853-5p hsa-miR-186-5p hsa-miR-3144-3p hsa-miR-539-3p hsa-miR-2053 hsa-miR-374b-5p hsa-miR-1185-1-3p hsa-miR-4759 hsa-miR-148a-3p
hsa-miR-127-3p hsa-miR-454-5p hsa-miR-4675 hsa-miR-4716-5p hsa-miR-611 hsa-miR-4460 hsa-miR-544b hsa-miR-3940-5p hsa-miR-7976 hsa-miR-181c-3p hsa-miR-4718 hsa-miR-3150a-3p hsa-miR-4717-3p hsa-miR-4499 hsa-miR-4517 hsa-miR-497-5p hsa-miR-6780a-5p hsa-miR-214-3p hsa-miR-5589-5p hsa-miR-6792-5p hsa-miR-2278 hsa-miR-6510-3p hsa-miR-556-3p hsa-miR-371a-3p hsa-miR-4796-3p
hsa-miR-6801-3p hsa-miR-4424 hsa-miR-6511a-5p hsa-miR-1271-5p hsa-miR-1261 hsa-miR-211-5p hsa-miR-139-3p hsa-miR-4779 hsa-miR-8081 hsa-miR-5589-3p hsa-miR-129-5p hsa-miR-6748-5p hsa-miR-1294 hsa-miR-424-3p hsa-miR-338-3p hsa-miR-5011-3p hsa-miR-1181 hsa-miR-15b-5p hsa-miR-4796-5p hsa-miR-19b-3p hsa-miR-3148 hsa-miR-595 hsa-miR-5586-3p hsa-miR-3175 hsa-miR-6856-5p
hsa-miR-143-3p hsa-miR-711 hsa-miR-4745-5p hsa-miR-422a hsa-miR-885-5p hsa-miR-610 hsa-miR-4756-5p hsa-miR-590-3p hsa-miR-4669 hsa-miR-433-3p hsa-miR-511-3p hsa-miR-4425 hsa-miR-6873-3p hsa-miR-1178-5p hsa-miR-548ab hsa-miR-4266 hsa-miR-6741-5p hsa-miR-4289 hsa-miR-4670-5p hsa-miR-6878-5p hsa-miR-676-5p hsa-let-7d-5p hsa-miR-7975 hsa-miR-6874-5p hsa-miR-194-3p
hsa-miR-181b-5p hsa-miR-6893-5p hsa-miR-4667-5p hsa-miR-1228-5p hsa-miR-26a-5p hsa-miR-4724-5p hsa-miR-3921 hsa-miR-146a-5p hsa-miR-4750-5p hsa-miR-5189-3p hsa-miR-647 hsa-miR-4323 hsa-miR-548f-3p hsa-miR-4707-5p hsa-miR-203b-3p hsa-miR-5587-5p hsa-miR-548am-5p hsa-miR-1251-5p hsa-miR-1180-5p hsa-miR-3617-3p hsa-miR-4701-3p hsa-miR-6883-3p hsa-miR-155-5p hsa-miR-3159 hsa-miR-4738-3p
hsa-miR-6510-5p hsa-miR-221-3p hsa-miR-5001-5p hsa-let-7i-3p hsa-miR-411-3p hsa-miR-3153 hsa-miR-3176 hsa-miR-323b-3p hsa-miR-7161-5p hsa-miR-4438 hsa-miR-450a-1-3p hsa-miR-3197 hsa-miR-4720-3p hsa-miR-944 hsa-miR-6835-3p hsa-miR-29b-3p hsa-miR-5002-5p hsa-miR-4763-5p hsa-miR-548g-3p hsa-miR-6125 hsa-miR-16-5p hsa-miR-517c-3p hsa-miR-626 hsa-miR-329-3p hsa-miR-3674
hsa-miR-5190 hsa-miR-4418 hsa-miR-23a-5p hsa-miR-2116-5p hsa-miR-3675-5p hsa-miR-4666a-3p hsa-miR-5698 hsa-miR-574-5p hsa-miR-4646-5p hsa-miR-3661 hsa-miR-4526 hsa-miR-6512-5p hsa-miR-1306-5p hsa-miR-6088 hsa-miR-4649-3p hsa-miR-4422 hsa-miR-492 hsa-miR-615-5p hsa-miR-18b-5p hsa-miR-4797-3p hsa-miR-6855-5p hsa-miR-376a-2-5p hsa-miR-193a-5p hsa-miR-4454 hsa-miR-6769b-3p
hsa-miR-483-3p hsa-miR-4507 hsa-miR-3074-3p hsa-miR-524-3p hsa-miR-6859-5p hsa-miR-4645-5p hsa-miR-652-3p hsa-miR-4516 hsa-miR-6890-5p hsa-miR-4684-5p hsa-miR-197-5p hsa-miR-3185 hsa-miR-548av-3p hsa-miR-183-3p hsa-miR-4437 hsa-miR-3672 hsa-miR-518e-5p hsa-miR-6124 hsa-miR-4485-5p hsa-miR-4439 hsa-miR-1265 hsa-miR-5681b hsa-miR-4708-5p hsa-miR-378g hsa-miR-6806-5p
hsa-miR-6870-3p hsa-miR-379-3p hsa-miR-5685 hsa-let-7i-5p hsa-miR-31-3p hsa-miR-3164 hsa-miR-1255b-2-3p hsa-miR-4279 hsa-miR-126-5p hsa-miR-515-3p hsa-miR-6871-5p hsa-miR-577 hsa-miR-6128 hsa-miR-4324 hsa-miR-4477b hsa-miR-4433b-3p hsa-miR-105-5p hsa-miR-22-3p hsa-miR-106a-3p hsa-miR-3919 hsa-miR-6754-3p hsa-miR-4277 hsa-miR-1247-5p hsa-miR-519b-5p hsa-miR-3657
hsa-miR-5704 hsa-miR-4782-5p hsa-miR-378d hsa-miR-7160-3p hsa-miR-4320 hsa-miR-7159-5p hsa-miR-523-5p hsa-miR-939-3p hsa-miR-205-5p hsa-miR-2681-5p hsa-miR-627-5p hsa-miR-1290 hsa-miR-1912-3p hsa-miR-6513-5p hsa-miR-7702 hsa-miR-519d-3p hsa-miR-4668-3p hsa-miR-103b hsa-miR-3613-5p hsa-miR-4659b-3p hsa-miR-6737-3p hsa-miR-329-5p hsa-miR-4740-5p hsa-miR-4303 hsa-miR-6512-3p
hsa-miR-1304-5p hsa-miR-30b-5p hsa-miR-3922-3p hsa-miR-2116-3p hsa-miR-3686 hsa-miR-649 hsa-miR-3161 hsa-miR-125a-5p hsa-miR-374c-3p hsa-miR-4748 hsa-miR-194-5p hsa-miR-2682-3p hsa-miR-4433a-3p hsa-miR-6831-5p hsa-miR-383-5p hsa-miR-519d-5p hsa-miR-4712-3p hsa-miR-216a-5p hsa-miR-7158-3p hsa-miR-5090 hsa-miR-4268 hsa-miR-4294 hsa-miR-6715a-3p hsa-miR-5699-3p hsa-miR-4694-3p
hsa-miR-137-3p hsa-miR-6780a-3p hsa-miR-5010-3p hsa-miR-4650-5p hsa-miR-613 hsa-miR-4642 hsa-miR-3186-3p hsa-miR-4458 hsa-miR-323a-3p hsa-miR-203a-5p hsa-miR-7153-3p hsa-miR-6777-3p hsa-miR-936 hsa-miR-4783-5p hsa-miR-552-3p hsa-miR-554 hsa-miR-760 hsa-miR-628-5p hsa-miR-4492 hsa-miR-557 hsa-miR-4273 hsa-miR-7110-3p hsa-miR-4463 hsa-miR-5579-3p hsa-miR-6885-5p
hsa-miR-500b-5p hsa-miR-141-3p hsa-miR-598-5p hsa-miR-4494 hsa-miR-892c-5p hsa-miR-4317 hsa-miR-18a-3p hsa-miR-3184-3p hsa-miR-6762-3p hsa-miR-3194-3p hsa-miR-3670 hsa-miR-651-5p hsa-miR-4316 hsa-miR-5195-5p hsa-miR-877-5p hsa-miR-5088-3p hsa-miR-6756-3p hsa-miR-5093 hsa-miR-873-5p hsa-miR-6775-5p hsa-miR-4659a-5p hsa-miR-328-3p hsa-miR-4785 hsa-miR-19b-1-5p hsa-miR-4747-3p
hsa-miR-1252-3p hsa-miR-1200 hsa-miR-542-5p hsa-miR-759 hsa-miR-8073 hsa-miR-4501 hsa-miR-425-5p hsa-miR-6879-5p hsa-miR-4328 hsa-miR-6779-5p hsa-miR-27a-5p hsa-miR-133a-5p hsa-miR-3684 hsa-miR-592 hsa-miR-4802-5p hsa-miR-196a-3p hsa-miR-1179 hsa-miR-4722-5p hsa-miR-548aj-3p hsa-miR-622 hsa-miR-4680-5p hsa-miR-587 hsa-miR-190a-3p hsa-miR-3663-3p hsa-miR-3140-3p
hsa-miR-8055 hsa-miR-548aq-5p hsa-miR-1277-5p hsa-miR-4767 hsa-miR-3195 hsa-miR-4647 hsa-miR-6820-5p hsa-miR-3664-5p hsa-miR-8078 hsa-miR-4720-5p hsa-miR-4731-5p hsa-miR-7156-5p hsa-miR-4440 hsa-miR-7151-3p hsa-miR-1226-5p hsa-miR-8089 hsa-miR-4762-3p hsa-miR-641 hsa-miR-6803-5p hsa-miR-1288-3p hsa-miR-6726-5p hsa-miR-8083 hsa-miR-23b-3p hsa-miR-146b-3p hsa-miR-4525
hsa-miR-1273h-3p hsa-miR-516a-3p hsa-miR-1825 hsa-miR-5006-5p hsa-miR-6727-3p hsa-miR-4296 hsa-miR-4731-3p hsa-miR-548b-3p hsa-miR-3190-5p hsa-miR-1468-5p hsa-miR-18a-5p hsa-miR-4270 hsa-miR-136-3p hsa-miR-182-3p hsa-miR-1268b hsa-miR-1914-3p hsa-miR-3615 hsa-miR-1537-3p hsa-miR-6811-3p hsa-miR-4450 hsa-miR-1245b-5p hsa-miR-7111-3p hsa-miR-301a-3p hsa-miR-586 hsa-miR-302b-5p
hsa-miR-216b-3p hsa-miR-1285-5p hsa-miR-1913 hsa-miR-4646-3p hsa-miR-135b-5p hsa-miR-6853-5p hsa-miR-591 hsa-miR-5692c hsa-miR-765 hsa-miR-6796-3p hsa-miR-212-5p hsa-miR-584-3p hsa-miR-6078 hsa-miR-184 hsa-miR-373-5p hsa-miR-3064-5p hsa-miR-520c-5p hsa-miR-6737-5p hsa-miR-4462 hsa-miR-3646 hsa-miR-663b hsa-miR-30d-5p hsa-miR-4667-3p hsa-miR-6888-3p hsa-miR-4327
hsa-miR-6809-3p hsa-miR-3668 hsa-miR-4490 hsa-miR-6720-5p hsa-miR-4762-5p hsa-miR-6878-3p hsa-miR-6795-3p hsa-miR-7106-5p hsa-miR-499b-3p hsa-miR-874-3p hsa-miR-301b-3p hsa-miR-3130-3p hsa-miR-6819-5p hsa-miR-7977 hsa-miR-6505-3p hsa-miR-3165 hsa-miR-4761-3p hsa-miR-6765-3p hsa-miR-30d-3p hsa-miR-4733-5p hsa-miR-218-5p hsa-miR-30e-3p hsa-miR-5693 hsa-miR-514a-3p hsa-miR-4760-3p
hsa-miR-4798-5p hsa-miR-3154 hsa-miR-8071 hsa-miR-5739 hsa-miR-4514 hsa-miR-3144-5p hsa-miR-7106-3p hsa-miR-6786-3p hsa-miR-6734-5p hsa-miR-8066 hsa-miR-4800-3p hsa-miR-4711-5p hsa-miR-516b-3p hsa-miR-7515 hsa-miR-4504 hsa-miR-4708-3p hsa-miR-3156-3p hsa-miR-548c-5p hsa-miR-6781-5p hsa-miR-6815-3p hsa-miR-7703 hsa-miR-4292 hsa-miR-4755-3p hsa-miR-96-5p hsa-miR-6514-3p
hsa-miR-4774-3p hsa-miR-3182 hsa-miR-3928-3p hsa-miR-551b-5p hsa-miR-296-5p hsa-miR-1255b-5p hsa-miR-639 hsa-miR-330-5p hsa-miR-485-3p hsa-miR-455-5p hsa-miR-1233-5p hsa-miR-4653-5p hsa-miR-664a-3p hsa-miR-449c-5p hsa-miR-5001-3p hsa-miR-548az-3p hsa-miR-8069 hsa-miR-221-5p hsa-miR-548aa hsa-miR-580-5p hsa-miR-514b-5p hsa-miR-548k hsa-miR-4315 hsa-miR-302d-5p hsa-miR-5587-3p
hsa-miR-644a hsa-miR-6871-3p hsa-miR-1182 hsa-miR-7155-3p hsa-miR-3065-5p hsa-miR-6779-3p hsa-miR-624-5p hsa-miR-4476 hsa-miR-10a-3p hsa-miR-4662a-3p hsa-miR-517a-3p hsa-miR-4683 hsa-miR-365b-3p hsa-miR-3944-3p hsa-miR-1323 hsa-miR-148a-5p hsa-miR-378a-5p hsa-miR-3135b hsa-miR-4258 hsa-miR-411-5p hsa-miR-3187-3p hsa-miR-520d-5p hsa-miR-3605-5p hsa-miR-6744-3p hsa-miR-3173-3p
hsa-miR-148b-5p hsa-miR-6812-5p hsa-miR-1538 hsa-miR-5189-5p hsa-miR-6833-3p hsa-miR-4634 hsa-miR-6797-5p hsa-miR-6744-5p hsa-miR-4489 hsa-miR-153-5p hsa-miR-371b-5p hsa-miR-20b-5p hsa-miR-3941 hsa-miR-3912-3p hsa-miR-6887-5p hsa-miR-582-3p hsa-miR-7157-5p hsa-miR-10b-3p hsa-miR-155-3p hsa-miR-7-2-3p hsa-miR-4735-5p hsa-miR-6825-3p hsa-miR-548bb-5p hsa-miR-5007-5p hsa-miR-6789-5p
hsa-miR-4778-3p hsa-miR-4791 hsa-miR-6810-3p hsa-miR-3654 hsa-miR-6751-3p hsa-miR-589-5p hsa-miR-4690-5p hsa-miR-487b-5p hsa-miR-4429 hsa-miR-3128 hsa-miR-367-5p hsa-miR-4719 hsa-miR-4755-5p hsa-miR-151a-3p hsa-miR-6090 hsa-miR-200c-5p hsa-miR-7114-3p hsa-miR-6746-5p hsa-miR-520g-5p hsa-miR-5581-3p hsa-miR-6763-3p hsa-miR-4271 hsa-miR-3944-5p hsa-miR-4659b-5p hsa-miR-466
hsa-miR-4679 hsa-miR-147b-3p hsa-miR-3927-5p hsa-miR-106b-3p hsa-miR-4734 hsa-miR-6827-3p hsa-miR-4518 hsa-miR-372-5p hsa-miR-6835-5p hsa-miR-6777-5p hsa-miR-548ad-5p hsa-miR-6721-5p hsa-miR-374b-3p hsa-miR-3127-5p hsa-miR-3685 hsa-miR-3166 hsa-miR-1225-3p hsa-miR-548ba hsa-miR-4692 hsa-miR-103a-2-5p hsa-miR-8075 hsa-miR-525-5p hsa-miR-4740-3p hsa-miR-1233-3p hsa-miR-3135a
hsa-miR-5584-3p hsa-miR-4754 hsa-miR-4448 hsa-miR-625-3p hsa-miR-4726-3p hsa-miR-3116 hsa-miR-302a-3p hsa-miR-7114-5p hsa-miR-188-3p hsa-miR-3121-5p hsa-miR-6879-3p hsa-miR-1178-3p hsa-miR-5091 hsa-miR-548at-5p hsa-miR-212-3p hsa-miR-4728-5p hsa-miR-520e-3p hsa-miR-665 hsa-miR-3679-5p hsa-miR-6770-3p hsa-miR-4797-5p hsa-miR-3974 hsa-miR-204-3p hsa-miR-4446-5p hsa-miR-3174
hsa-miR-541-3p hsa-miR-6508-5p hsa-miR-382-3p hsa-miR-4772-3p hsa-miR-8074 hsa-miR-1231 hsa-miR-1909-3p hsa-miR-5588-3p hsa-miR-4644 hsa-miR-185-5p hsa-miR-518f-3p hsa-miR-30a-5p hsa-miR-1246 hsa-miR-363-3p hsa-miR-937-5p hsa-miR-6884-3p hsa-miR-6868-5p hsa-miR-3913-5p hsa-miR-1273h-5p hsa-miR-6755-3p hsa-miR-6881-3p hsa-miR-3202 hsa-miR-3147 hsa-let-7b-3p hsa-miR-7854-3p
hsa-miR-548i hsa-miR-7154-3p hsa-miR-6719-3p hsa-miR-4466 hsa-miR-3065-3p hsa-miR-567 hsa-miR-7107-3p hsa-miR-3937 hsa-miR-487a-5p hsa-miR-6831-3p hsa-miR-200b-3p hsa-miR-487b-3p hsa-miR-4670-3p hsa-miR-4723-5p hsa-miR-4697-5p hsa-miR-1255a hsa-miR-4432 hsa-miR-7157-3p hsa-miR-524-5p hsa-miR-339-5p hsa-miR-3945 hsa-miR-3612 hsa-miR-548aw hsa-miR-5087 hsa-miR-548v
hsa-miR-200c-3p hsa-miR-192-3p hsa-miR-4455 hsa-miR-191-3p hsa-miR-26b-3p hsa-miR-3115 hsa-miR-4474-5p hsa-miR-3199 hsa-miR-4704-3p hsa-miR-3152-5p hsa-miR-3714 hsa-miR-3121-3p hsa-miR-3180-5p hsa-miR-6165 hsa-miR-4298 hsa-miR-3909 hsa-miR-4787-5p hsa-miR-377-5p hsa-miR-4686 hsa-miR-1237-3p hsa-miR-6798-3p hsa-miR-548p hsa-miR-3652 hsa-miR-519b-3p hsa-miR-3665
hsa-miR-1249-5p hsa-miR-4741 hsa-miR-1296-3p hsa-miR-4308 hsa-miR-548ar-3p hsa-miR-3929 hsa-miR-1299 hsa-miR-4433b-5p hsa-miR-6832-5p hsa-miR-338-5p hsa-miR-1262 hsa-miR-6830-3p hsa-miR-32-3p hsa-miR-6801-5p hsa-miR-624-3p hsa-miR-4714-5p hsa-miR-629-5p hsa-miR-4735-3p hsa-miR-150-5p hsa-miR-548m hsa-miR-6735-3p hsa-miR-8064 hsa-miR-4639-5p hsa-miR-1278 hsa-miR-1910-5p
hsa-miR-4260 hsa-miR-612 hsa-miR-4751 hsa-miR-384 hsa-miR-548o-5p hsa-miR-4539 hsa-miR-6786-5p hsa-miR-101-5p hsa-miR-9500 hsa-miR-6867-5p hsa-miR-6508-3p hsa-miR-4778-5p hsa-miR-5197-3p hsa-miR-4776-3p hsa-miR-19a-3p hsa-miR-6764-5p hsa-miR-548x-5p hsa-miR-1243 hsa-miR-409-3p hsa-miR-125a-3p hsa-miR-6504-5p hsa-miR-217-5p hsa-miR-5703 hsa-miR-6740-5p hsa-miR-1247-3p
hsa-miR-210-5p hsa-miR-6749-3p hsa-miR-593-5p hsa-miR-1229-3p hsa-miR-6892-5p hsa-miR-4465 hsa-miR-620 hsa-miR-1250-3p hsa-miR-425-3p hsa-miR-10b-5p hsa-miR-502-3p hsa-miR-8061 hsa-miR-195-5p hsa-miR-135b-3p hsa-miR-410-3p hsa-miR-4641 hsa-miR-222-3p hsa-miR-181a-2-3p hsa-miR-520g-3p hsa-miR-6069 hsa-miR-3660 hsa-miR-484 hsa-miR-3126-5p hsa-miR-29c-5p hsa-miR-618
hsa-miR-30c-5p hsa-miR-486-3p hsa-miR-96-3p hsa-miR-483-5p hsa-miR-4251 hsa-miR-3157-3p hsa-miR-5010-5p hsa-miR-6073 hsa-miR-4763-3p hsa-miR-4445-5p hsa-miR-888-3p hsa-miR-576-3p hsa-miR-6086 hsa-miR-192-5p hsa-miR-27a-3p hsa-miR-1287-5p hsa-miR-4703-3p hsa-miR-4676-3p hsa-miR-1295b-5p hsa-miR-548w hsa-miR-6852-3p hsa-miR-6730-5p hsa-miR-922 hsa-miR-6775-3p hsa-miR-1229-5p
hsa-miR-6892-3p hsa-miR-941 hsa-miR-512-3p hsa-miR-3187-5p hsa-miR-4771 hsa-miR-7153-5p hsa-miR-6809-5p hsa-miR-302c-5p hsa-miR-4733-3p hsa-miR-3915 hsa-miR-4275 hsa-miR-1256 hsa-miR-6822-5p hsa-miR-2110 hsa-miR-4491 hsa-miR-506-5p hsa-miR-23c hsa-miR-6781-3p hsa-miR-1227-5p hsa-miR-4715-5p hsa-miR-3190-3p hsa-miR-550a-3-5p hsa-miR-6800-3p hsa-miR-4699-5p hsa-miR-34b-3p
hsa-miR-199b-3p hsa-miR-138-5p hsa-miR-1286 hsa-miR-6860 hsa-miR-7161-3p hsa-miR-381-5p hsa-miR-130b-3p hsa-miR-5006-3p hsa-miR-92b-3p hsa-miR-449b-3p hsa-miR-1257 hsa-miR-5590-5p hsa-miR-6501-5p hsa-miR-933 hsa-miR-3678-3p hsa-miR-7850-5p hsa-miR-5008-3p hsa-let-7c-5p hsa-miR-548bb-3p hsa-miR-6847-5p hsa-miR-1324 hsa-miR-5689 hsa-miR-95-5p hsa-miR-324-3p hsa-miR-3619-3p
hsa-miR-1301-3p hsa-miR-550a-3p hsa-miR-193a-3p hsa-miR-7852-3p hsa-miR-548o-3p hsa-miR-3155a hsa-miR-4632-3p hsa-miR-548g-5p hsa-miR-6507-5p hsa-miR-4676-5p hsa-miR-5588-5p hsa-miR-4764-5p hsa-miR-107 hsa-miR-147a hsa-miR-6790-3p hsa-miR-204-5p hsa-miR-5002-3p hsa-miR-6722-3p hsa-miR-3183 hsa-miR-6851-3p hsa-miR-4265 hsa-miR-4695-5p hsa-miR-519c-5p hsa-miR-4677-3p hsa-miR-5585-5p
hsa-miR-885-3p hsa-miR-106a-5p hsa-miR-4784 hsa-miR-7974 hsa-miR-630 hsa-miR-7844-5p hsa-miR-302e hsa-miR-5196-5p hsa-miR-5696 hsa-miR-6758-3p hsa-miR-4750-3p hsa-miR-659-3p hsa-miR-3160-5p hsa-miR-3658 hsa-miR-5187-3p hsa-miR-6810-5p hsa-miR-2392 hsa-miR-6894-3p hsa-miR-3117-3p hsa-miR-550b-3p hsa-miR-6505-5p hsa-miR-187-5p hsa-miR-6732-5p hsa-miR-664a-5p hsa-miR-6735-5p
hsa-miR-548z hsa-miR-6832-3p hsa-miR-4511 hsa-miR-99a-5p hsa-miR-4259 hsa-miR-548at-3p hsa-miR-3655 hsa-miR-3198 hsa-miR-3150b-3p hsa-miR-4519 hsa-miR-218-1-3p hsa-miR-4287 hsa-miR-454-3p hsa-miR-548t-3p hsa-miR-4444 hsa-miR-7849-3p hsa-miR-6864-5p hsa-miR-518a-5p hsa-miR-5009-3p hsa-miR-3978 hsa-miR-1244 hsa-miR-17-3p hsa-miR-601 hsa-miR-4660 hsa-miR-4752
hsa-miR-4769-5p hsa-miR-2467-3p hsa-miR-31-5p hsa-miR-662 hsa-miR-892c-3p hsa-miR-6761-3p hsa-miR-10a-5p hsa-miR-4441 hsa-miR-4252 hsa-miR-7855-5p hsa-miR-3156-5p hsa-miR-4449 hsa-miR-518c-3p hsa-miR-4684-3p hsa-miR-3606-5p hsa-miR-877-3p hsa-miR-7155-5p hsa-miR-4321 hsa-miR-572 hsa-miR-4795-5p hsa-miR-670-3p hsa-miR-451a hsa-miR-3651 hsa-miR-33a-5p hsa-miR-5008-5p
hsa-miR-545-5p hsa-miR-373-3p hsa-miR-518f-5p hsa-miR-199b-5p hsa-miR-4744 hsa-miR-6821-5p hsa-miR-299-5p hsa-miR-1245a hsa-miR-1208 hsa-miR-7159-3p hsa-miR-3137 hsa-miR-744-3p hsa-miR-4775 hsa-miR-145-3p hsa-miR-378a-3p hsa-miR-4446-3p hsa-miR-4531 hsa-miR-6862-3p hsa-miR-892a hsa-miR-122-5p hsa-miR-3620-5p hsa-miR-193b-3p hsa-miR-124-3p hsa-miR-6511b-3p hsa-miR-490-3p
hsa-miR-6869-5p hsa-miR-889-3p hsa-miR-4769-3p hsa-miR-522-5p hsa-miR-190a-5p hsa-miR-7151-5p hsa-miR-4529-3p hsa-miR-645 hsa-miR-127-5p hsa-miR-6127 hsa-miR-214-5p hsa-miR-3139 hsa-miR-5194 hsa-miR-211-3p hsa-miR-3691-3p hsa-miR-3622b-5p hsa-miR-5680 hsa-miR-6885-3p hsa-miR-378i hsa-miR-424-5p hsa-miR-7160-5p hsa-miR-134-5p hsa-miR-1470 hsa-miR-561-5p hsa-miR-4793-5p
hsa-miR-100-3p hsa-miR-3689c hsa-miR-4307 hsa-miR-4653-3p hsa-miR-2113 hsa-miR-3912-5p hsa-miR-4520-2-3p hsa-miR-5571-3p hsa-miR-6769a-3p hsa-miR-6829-5p hsa-miR-8062 hsa-miR-548j-3p hsa-miR-517b-3p hsa-miR-4658 hsa-miR-3622a-5p hsa-miR-369-3p hsa-miR-4700-5p hsa-miR-1-3p hsa-miR-5583-3p hsa-miR-4299 hsa-miR-4480 hsa-miR-6789-3p hsa-miR-4685-5p hsa-miR-6838-5p hsa-miR-766-5p
hsa-miR-4691-5p hsa-miR-1909-5p hsa-miR-6799-3p hsa-miR-548y hsa-miR-337-5p hsa-miR-6506-5p hsa-miR-758-5p hsa-miR-4472 hsa-miR-802 hsa-miR-3170 hsa-miR-942-5p hsa-miR-198 hsa-miR-4456 hsa-miR-5691 hsa-miR-149-5p hsa-miR-609 hsa-miR-4495 hsa-miR-7154-5p hsa-miR-614 hsa-miR-299-3p hsa-miR-6499-5p hsa-miR-6746-3p hsa-miR-6891-5p hsa-miR-4786-3p hsa-miR-5581-5p
